eletriptan
Homo sapiens, DrugCentral

Targets (5):
- HTR1B (5-hydroxytryptamine receptor 1B): agonist; mechanism of action; pKd 8.52; gpcr
- HTR1A (5-hydroxytryptamine receptor 1A): agonist; pKi 7.4; gpcr
- HTR1D (5-hydroxytryptamine receptor 1D): agonist; mechanism of action; pKd 9.05; gpcr
- HTR1E (5-hydroxytryptamine receptor 1E): agonist; pKi 7.2; gpcr
- HTR1F (5-hydroxytryptamine receptor 1F): agonist; pKi 8; gpcr
